# SP3

Organism: Homo sapiens
Source: Harmonizome dataset MSigDB Cancer Gene Co-expression Modules
Set type: co-expressed gene
Association: gene-gene associations by co-expression of genes across collections of microarray samples
Measurement: gene expression by microarray or RNA-seq

Sp3 transcription factor. This gene belongs to a family of Sp1 related genes that encode transcription factors that regulate transcription by binding to consensus GC- and GT-box regulatory elements in target genes. This protein contains a zinc finger DNA-binding domain and several transactivation domains, and has been reported to function as a bifunctional transcription factor that either stimulates or represses the transcription of numerous genes. Transcript variants encoding different isoforms have been described for this gene, and one has been reported to initiate translation from a non-AUG (AUA) start codon. Additional isoforms, resulting from the use of alternate downstream translation initiation sites, have also been noted. A related pseudogene has been identified on chromosome 13. [provided by RefSeq, Feb 2010] (NCBI Entrez Gene Database, 6670)

Genes (80):
ARCN1, ARPC5, ATXN2, BAG5, BZW1, C6orf62, CALM2, CANX, CNBP, COIL, COPS5, COX7A2L, DAP3, DEK, DNPEP, DRG1, DYNC1I2, EBAG9, EIF2B4, EIF4H, FAM120A, FBXW11, G3BP1, G3BP2, GMFB,
GPN1, GTF2H1, HNRNPA2B1, IK, KHDRBS1, LYPLA1, MARCHF7, MDH1, METAP1, MTDH, MYL12B, NONO, PARG, PHF3, POGZ, PPP1R7, PPP2R5E, PRKAR1A, PRPSAP1, PSMB4, PSMC2, PSMD7, PUM2, RAB6A, RAC1,
RAD21, RAD23B, RBL2, RPA1, RTN4, SEM1, SERP1, SET, SMNDC1, SNRNP200, SP3, SPCS2, SRP9, STARD7, SUMO1, SUMO2, SYPL1, TIAL1, TMED2, TRAPPC3, TUG1, UBR5, UBXN4, URI1, UTP18,
VGLL4, YWHAB, YWHAQ, ZNF146, ZZZ3

Link: http://www.broadinstitute.org/gsea/msigdb/cards/MORF_SP3
